HP_ANKLE_WEAKNESS
Homo sapiens, MSigDB 2026.2.Hs, Human Phenotype Ontology

Ankle weakness. Reduced strength of the muscles that lift or otherwise move the foot at the ankle. []

Exact source: HP:0031374

Members (6):
MPV17, TTN, MATR3, PMP22, BSCL2, LDB3
